microRNA set: TUBB4A
Species: Homo sapiens
Database: miEAA, NPInter mature

microRNAs (2):
- hsa-miR-1226-3p
- hsa-miR-433-3p
